# Adult type dermatomyositis

Organism: Homo sapiens
Source: Enrichr library DisGeNET
Set type: genes associated with a disease
Resource: https://www.disgenet.org

Genes (86):
- ADAM19 (ADAM metallopeptidase domain 19)
- AOC2 (amine oxidase copper containing 2)
- AOC3 (amine oxidase copper containing 3)
- BEST1 (bestrophin 1)
- BLK (BLK proto-oncogene, Src family tyrosine kinase)
- C2 (complement C2)
- C9 (complement C9)
- CAMP (cathelicidin antimicrobial peptide)
- CCL2 (C-C motif chemokine ligand 2)
- CCR2 (C-C motif chemokine receptor 2)
- CD28 (CD28 molecule)
- CD40 (CD40 molecule)
- CD40LG (CD40 ligand)
- CKLF (chemokine like factor)
- CSF2 (colony stimulating factor 2)
- CTSL (cathepsin L)
- DAG1 (dystroglycan 1)
- DMD (dystrophin)
- FAM167A (family with sequence similarity 167 member A)
- FOXP3 (forkhead box P3)
- FSCN1 (fascin actin-bundling protein 1)
- FSD1 (fibronectin type III and SPRY domain containing 1)
- FSD1L (fibronectin type III and SPRY domain containing 1 like)
- GARS1 (glycyl-tRNA synthetase 1)
- GLIS3 (GLIS family zinc finger 3)
- HERC5 (HECT and RLD domain containing E3 ubiquitin protein ligase 5)
- HGF (hepatocyte growth factor)
- HLA-A (major histocompatibility complex, class I, A)
- HLA-B (major histocompatibility complex, class I, B)
- HLA-DRB1 (major histocompatibility complex, class II, DR beta 1)
- HPRT1 (hypoxanthine phosphoribosyltransferase 1)
- ICAM1 (intercellular adhesion molecule 1)
- ICOSLG (inducible T cell costimulator ligand)
- IFIH1 (interferon induced with helicase C domain 1)
- IFNA1 (interferon alpha 1)
- IFNA13 (interferon alpha 13)
- IFNB1 (interferon beta 1)
- IL10 (interleukin 10)
- IL15 (interleukin 15)
- IL1A (interleukin 1 alpha)
- IL1B (interleukin 1 beta)
- IL2 (interleukin 2)
- IL2RA (interleukin 2 receptor subunit alpha)
- IL6 (interleukin 6)
- ISG15 (ISG15 ubiquitin like modifier)
- ISG20 (interferon stimulated exonuclease gene 20)
- LAMC2 (laminin subunit gamma 2)
- LILRB1 (leukocyte immunoglobulin like receptor B1)
- LOC102723996 (ICOS ligand)
- MBL2 (mannose binding lectin 2)
- MIR133B (microRNA 133b)
- MIR206 (microRNA 206)
- MMP1 (matrix metallopeptidase 1)
- MMP9 (matrix metallopeptidase 9)
- MORC3 (MORC family CW-type zinc finger 3)
- NOS2 (nitric oxide synthase 2)
- PLAAT4 (phospholipase A and acyltransferase 4)
- PLCL1 (phospholipase C like 1 (inactive))
- PMS1 (PMS1 homolog 1, mismatch repair system component)
- PRF1 (perforin 1)
- PTPN22 (protein tyrosine phosphatase non-receptor type 22)
- RBM45 (RNA binding motif protein 45)
- RIGI (RNA sensor RIG-I)
- RMI2 (RecQ mediated genome instability 2)
- ROBO3 (roundabout guidance receptor 3)
- SOD1 (superoxide dismutase 1)
- SPP1 (secreted phosphoprotein 1)
- STAT1 (signal transducer and activator of transcription 1)
- STING1 (stimulator of interferon response cGAMP interactor 1)
- SYNM (synemin)
- TGFB1 (transforming growth factor beta 1)
- TIMP1 (TIMP metallopeptidase inhibitor 1)
- TLR3 (toll like receptor 3)
- TLR4 (toll like receptor 4)
- TLR7 (toll like receptor 7)
- TNF (tumor necrosis factor)
- TNFRSF1B (TNF receptor superfamily member 1B)
- TP53 (tumor protein p53)
- TRBV20OR9-2 (T cell receptor beta variable 20/OR9-2 (non-functional))
- TRIM21 (tripartite motif containing 21)
- TRIM24 (tripartite motif containing 24)
- TRIM33 (tripartite motif containing 33)
- TTN (titin)
- TYK2 (tyrosine kinase 2)
- UCN2 (urocortin 2)
- USP18 (ubiquitin specific peptidase 18)
